GO term: DNA import into cell involved in transformation
Species: Escherichia coli K-12
Database: Gene Ontology annotations
Description: The directed movement of DNA into a cell that contributes to the process of transformation, the uptake of foreign genetic material into a cell.
Identifier: GO:0009290
Parent terms: is a DNA transport; is a import into cell; part of DNA-mediated transformation
Aspect: biological process
Evidence codes: IDA direct assay; IMP mutant phenotype

Genes annotated directly (3):
- ydcV (putative ABC transporter membrane subunit YdcV): acts upstream of or within, IMP PMID:26826386
- ydcS (putative ABC transporter periplasmic binding protein/polyhydroxybutyrate synthase): acts upstream of or within, IMP PMID:26826386
- sxy (transcriptional coactivator for CRP): involved in, IMP PMID:19502395; IDA PMID:22532864
